Organism: Schizosaccharomyces pombe
Source: PomBase single-locus phenotype annotations

Genes whose perturbation gives this phenotype (5):
- cdt1 (DNA replication licensing factor Cdt1): cdt1-PIP28A8-PIP301A10 (amino_acid_mutation, Not assayed or wild type, Western blot assay) PMID:21493688
- cdt2 (WD repeat protein Cdt2): cdt2delta (deletion, microscopy) PMID:32692737
- ddb1 (protein Ddb1): ddb1delta (deletion, microscopy) PMID:32692737
- pcn1 (DNA polymerase delta processivity factor): pcn1-3 (amino_acid_mutation, Not assayed or wild type, Western blot assay) PMID:21493688; pcn1-11 (amino_acid_mutation, Not assayed or wild type, Western blot assay) PMID:32692737
- rfc1 (DNA replication factor C complex subunit Rfc1): rfc1-44 (amino_acid_insertion, Not assayed or wild type, Western blot assay) PMID:21493688

Phenotype: decreased protein degradation during mitotic S phase
A cellular process phenotype observed in the vegetative growth phase of the life cycle in which the occurrence of protein degradation is decreased during S phase of the mitotic cell cycle.
Identifier: FYPO:0005194
Synonyms: decreased protein breakdown during mitotic S phase; decreased protein catabolic process during mitotic S phase; decreased protein catabolism during mitotic S phase; decreased protein degradation during mitotic S phase during vegetative growth; reduced protein degradation during mitotic S phase
Parent terms: is a decreased protein degradation during vegetative growth
